rno-miR-139-5p
Rattus norvegicus, miRDB v6.0

Method: targets predicted by MirTarget, scored from 50 to 100; a score above 80 is most likely real

Predicted targets, score 80 to 90 (46):
Traf3, Atl2, Tspan5, Ap1s2, Mgat4a, Ets1, Wbp4, Wdr47, Ash1l, Golm2, B4galt6, Ola1, Tmem230, Ube2f, Pcmtd1, Flt3, Elfn1, Cxcr4, Plcb1, Tmem200a, Hdx, Mycbp, Syt15, Atosa, Zfyve27,
Prpf4b, Ifit3, Irs1, Adcyap1r1, Atad1, Mrap, Scaf11, Atxn1, Pmp22, Uba6, F2r, Jun, Schip1, Ptpn4, Rem1, Fbxo9, Cwc25, Tnpo1, Dpy30, Ube2e3, Morn4

Predicted targets, score 90 to 100 (30):
- Ndrg4 (NDRG family member 4)
- Pros1 (protein S)
- Arf6 (ARF GTPase 6)
- Dmd (dystrophin)
- Pfkfb2 (6-phosphofructo-2-kinase/fructose-2,6-biphosphatase 2)
- Tgif1 (TGFB-induced factor homeobox 1)
- Tbx1 (T-box transcription factor 1)
- Eif4g2 (eukaryotic translation initiation factor 4, gamma 2)
- Tmpo (thymopoietin)
- Gdf10 (growth differentiation factor 10)
- Rreb1 (ras responsive element binding protein 1)
- Cep290 (centrosomal protein 290)
- Arx (aristaless related homeobox)
- Kmt5b (lysine methyltransferase 5B)
- Elavl2 (ELAV like RNA binding protein 2)
- Fam167a (family with sequence similarity 167, member A)
- Akirin2 (akirin 2)
- Lrfn5 (leucine rich repeat and fibronectin type III domain containing 5)
- Slc25a3 (solute carrier family 25 member 3)
- Nptx1 (neuronal pentraxin 1)
- Fmr1 (fragile X messenger ribonucleoprotein 1)
- Psph (phosphoserine phosphatase)
- Atp2b2 (ATPase plasma membrane Ca2+ transporting 2)
- Zfp763 (zinc finger protein 763)
- Zeb1 (zinc finger E-box binding homeobox 1)
- Xpo4 (exportin 4)
- Kat6a (lysine acetyltransferase 6A)
- Siral2 (SIR2 antiphage like 2)
- Slc23a2 (solute carrier family 23 member 2)
- Ppp1r36 (protein phosphatase 1, regulatory subunit 36)
